Organism: Homo sapiens
Source: Enrichr library GWAS Catalog 2025
Set type: genes mapped to variants associated with a trait
Resource: https://www.ebi.ac.uk/gwas

Genes (24):
- ALMS1 (ALMS1 centrosome and basal body associated protein)
- CACNA2D2 (calcium voltage-gated channel auxiliary subunit alpha2delta 2)
- ECPAS (Ecm29 proteasome adaptor and scaffold)
- EGR4 (early growth response 4)
- FAM9A (family with sequence similarity 9 member A)
- FAM9B (family with sequence similarity 9 member B)
- HACE1 (HECT domain and ankyrin repeat containing E3 ubiquitin protein ligase 1)
- ID4 (inhibitor of DNA binding 4)
- IGSF1 (immunoglobulin superfamily member 1)
- JHY (junctional cadherin complex regulator)
- KCNJ3 (potassium inwardly rectifying channel subfamily J member 3)
- LEPR (leptin receptor)
- LIN28B (lin-28 RNA binding posttranscriptional regulator B)
- MRTFB (myocardin related transcription factor B)
- NR4A2 (nuclear receptor subfamily 4 group A member 2)
- NR5A2 (nuclear receptor subfamily 5 group A member 2)
- OR13H1 (olfactory receptor family 13 subfamily H member 1)
- PARN (poly(A)-specific ribonuclease)
- PDE4B (phosphodiesterase 4B)
- RNF144B (ring finger protein 144B)
- THSD7A (thrombospondin type 1 domain containing 7A)
- TMEM38B (transmembrane protein 38B)
- ZNF462 (zinc finger protein 462)
- ZNF483 (zinc finger protein 483)

Gene set: AGE AT VOICE DROP
